Cellular Response to Glucose Stimulus (GO:0071333)
Homo sapiens, Enrichr library GO Biological Process 2026

Set type: genes annotated to a Gene Ontology biological process
Resource: http://www.geneontology.org/

Genes (38):
- PTPRN (protein tyrosine phosphatase receptor type N)
- ZNF236 (zinc finger protein 236)
- RAB11FIP5 (RAB11 family interacting protein 5)
- PRKAA2 (protein kinase AMP-activated catalytic subunit alpha 2)
- RAB11FIP2 (RAB11 family interacting protein 2)
- SLC39A14 (solute carrier family 39 member 14)
- PCK2 (phosphoenolpyruvate carboxykinase 2, mitochondrial)
- PRKACA (protein kinase cAMP-activated catalytic subunit alpha)
- RACK1 (receptor for activated C kinase 1)
- ERN1 (endoplasmic reticulum to nucleus signaling 1)
- USF1 (upstream transcription factor 1)
- CLTRN (collectrin, amino acid transport regulator)
- OGT (O-linked N-acetylglucosamine (GlcNAc) transferase)
- MLXIPL (MLX interacting protein like)
- PDX1 (pancreatic and duodenal homeobox 1)
- KCNB1 (potassium voltage-gated channel subfamily B member 1)
- USF2 (upstream transcription factor 2, c-fos interacting)
- GPER1 (G protein-coupled estrogen receptor 1)
- SELENOT (selenoprotein T)
- AGER (advanced glycosylation end-product specific receptor)
- PAX2 (paired box 2)
- RPTOR (regulatory associated protein of MTOR complex 1)
- SOX4 (SRY-box transcription factor 4)
- PRKAA1 (protein kinase AMP-activated catalytic subunit alpha 1)
- GAS6 (growth arrest specific 6)
- NKX6-1 (NK6 homeobox 1)
- IGF1R (insulin like growth factor 1 receptor)
- UNC13B (unc-13 homolog B)
- PTPRN2 (protein tyrosine phosphatase receptor type N2)
- CYP7A1 (cytochrome P450 family 7 subfamily A member 1)
- RAB11B (RAB11B, member RAS oncogene family)
- TRA2B (transformer 2 beta homolog)
- LIN28A (lin-28 RNA binding posttranscriptional regulator A)
- UCP2 (uncoupling protein 2)
- XBP1 (X-box binding protein 1)
- ZBTB20 (zinc finger and BTB domain containing 20)
- ADCY8 (adenylate cyclase 8)
- PCK1 (phosphoenolpyruvate carboxykinase 1)
